Zbtb4
Mus musculus, miEAA, miRTarBase mature

microRNAs (2):
mmu-miR-149-5p mmu-miR-541-5p
